# Zika fever

Organism: Xenopus tropicalis
Source: Alliance of Genome Resources disease annotations
Evidence codes: IEA electronic annotation

A viral infectious disease that has material basis in Zika virus (Orthoflavivirus zikaense), which is transmitted by Aedes aegypti mosquitoes and targets neural progenitor cells and neuronal cells in all stages of maturity and has symptom fever, has symptom rash, has symptom headaches and has symptom joint pain.

Associated genes (1):
- stat2 (signal transducer and activator of transcription 2): implicated via orthology, IEA based on STAT2 (Hsa)

Identifier: DOID:0060478
Synonyms: Zika virus disease; Zika virus infection
Parent terms: is a Flavivirus Infections; is a Arbovirus Infections
